GO term: carbohydrate kinase activity
Species: Homo sapiens
Database: Gene Ontology annotations
Description: Catalysis of the transfer of a phosphate group, usually from ATP, to a carbohydrate substrate molecule.
Identifier: GO:0019200
Parent terms: is a kinase activity
Child terms with annotated genes: galactokinase activity (2); hexokinase activity (6); ketohexokinase activity (1); ribokinase activity (1); D-xylulokinase activity (1); phosphofructokinase activity (7); N-acylmannosamine kinase activity (2); D-ribulokinase activity (1); N-acetylgalactosamine kinase activity (1); N-acetylglucosamine kinase activity (1)
Aspect: molecular function
Evidence codes: IBA biological aspect of ancestor; IEA electronic annotation

Genes annotated directly (1):
- POMK (protein O-mannose kinase): enables, IEA; IBA

Further genes annotated to more specific terms (20):
FGGY GALK1 GALK2 GCK GNE HK1 HK2 HK3 HKDC1 KHK NAGK PFKFB1 PFKFB2 PFKFB3 PFKFB4 PFKL PFKM PFKP RBKS XYLB
